GO term: platelet-activating factor acetyltransferase activity
Species: Danio rerio
Database: Gene Ontology annotations
Description: Catalysis of the reaction: 1-radyl-2-acyl-sn-glycero-3-phospholipid + 1-alkyl-2-acetyl-sn-glycero-3-phosphocholine = 1-alkyl-2-lyso-sn-glycero-3-phosphocholine + 1-radyl-2-acetyl-sn-glycero-3-phospholipid.
Identifier: GO:0047179
Synonyms: PAF acetyltransferase activity
Parent terms: is a acetyltransferase activity
Aspect: molecular function
Evidence codes: IBA biological aspect of ancestor

Genes annotated directly (1):
- pafah1b3 (platelet-activating factor acetylhydrolase, isoform Ib, gamma subunit): enables, IBA
